Organism: Mus musculus
Source: DoRothEA, low-confidence levels D and E
Confidence scale: A (highest, curated) to E (lowest, predicted from motifs or co-expression)

Confidence E, positive mode of regulation (615):
1810030O07Rik, 4933402J07Rik, A530016L24Rik, Aamp, Aatk, Abi1, Ablim2, Acad8, Ache, Adamts16, Adcy5, Adgrb3, Afap1l1, Aff2, Afp, Ahcyl2, Aimp1, Ak6, Aldh1a1, Aldh1a7, Alk, Alkal1, Allc, Angptl7, Ank3,
Ankrd1, Ankub1, Ano6, Ap3b2, Apbb1ip, Apc2, Aplp1, Apod, Aptx, Araf, Arhgap11a, Arhgap21, Arhgap42, Arhgap9, Art4, Asb2, Aspm, Astn2, Atcay, Atf3, Atf7ip, Atf7ip2, Atp1a3, Atp6ap1l, Atp6v1g2,
Atxn7, Aurka, AW554918, B4galnt4, Bach2, Bank1, BC035947, Bex1, Bex2, Bmp7, Bnc2, Bora, Brd3, Btc, Bzw1, Cabs1, Cacna1b, Cacng7, Cadm3, Camk2a, Caskin1, Casp1, Casq1, Ccdc120, Ccdc180,
Ccdc54, Ccpg1, Cd8a, Cdh15, Cdh19, Cdh2, Cdkn3, Cecr2, Celf2, Celf4, Cep112, Cep290, Cep76, Cers1, Cfap91, Chadl, Chl1, Chrnb2, Clcn5, Cldn19, Clec4d, Cltc, Cmtm5, Cngb1, Cnksr2,
Cntn2, Cntn4, Col28a1, Col3a1, Cops2, Cox7b2, Cpne6, Cracdl, Crebzf, Crhr1, Crisp2, Csde1, Cse1l, Csn1s1, Ctdnep1, Ctnna2, Ctnnd2, Cxcr4, Cyp2a12, Cyp2a22, D430041D05Rik, Daam2, Dazap2, Dclk3, Ddx11,
Ddx60, Defb14, Dema1, Dennd1c, Dgkb, Dhh, Dhrs7, Dhrs9, Dlx5, Dlx6, Dmd, Dmrta2, Dmxl2, Dnaaf5, Dnajc6, Dock9, Dpy19l4, Dpysl5, Drosha, Drp2, Dusp11, Dusp26, Ecm2, Edar, Efcab12,
Egfr, Elavl3, Elavl4, Elfn2, Elp1, Enho, Enpp1, Epb41l4a, Epha5, Erbb3, Erc2, Erp27, Esrrg, Evl, Exoc5, Extl1, Faim2, Fam107b, Fam222b, Faxc, Fbf1, Fbxl7, Fbxo2, Fbxo5, Fetub,
Fez2, Fgd3, Fmn2, Foxd3, Frg2f1, Frmpd4, Fryl, Fshr, Fstl5, Fxyd1, Gabrq, Gal, Galk2, Galnt16, Gap43, Garre1, Gatad2b, Gcgr, Gda, Gdap1l1, Gdf1, Gga1, Ghrl, Glra2, Glrb,
Gng3, Golm1, Gpbp1l1, Gpm6a, Gpm6b, Gpr37l1, Gprc5c, Grb10, Grb14, Greb1, Grid2, Grik3, Guca1a, H2bc14, H4f16, Hacl2, Hand2, Hcn1, Hcn4, Hcrt, Heg1, Hepacam, Hoxb7, Hoxd11, Hp1bp3,
Hs3st5, Igfbp6, Il19, Ildr1, Imp4, Insc, Iqsec1, Irf6, Itgb8, Itgbl1, Itln1, Jph3, Jph4, Kazn, Kcna1, Kcnmb4, Kcnq5, Kcnt2, Kctd16, Kdm5b, Kif1a, Kif5a, Kirrel1, Klhl14, Klhl5,
Klk1, Klk1b1, Klk1b11, Klk1b16, Klk1b21, Klk1b22, Klk1b24, Klk1b26, Klk1b27, Klk1b3, Klk1b4, Klk1b5, Klk1b8, Klk1b9, Klrd1, Krt25, Krt82, Krtap3-2, Krtap3-3, L1cam, Ldlrap1, Lgi1, Lgi4, Lhfpl2, Lins1,
Lix1, Lnx1, Lpcat1, Lpl, Lrrc37a, Lrrc49, Lrrc4c, Lrrtm1, Lyve1, Lzts2, Mab21l1, Mael, Mag, Mal, Map10, Map1lc3a, Map2, Map2k4, Map4k2, Map4k4, Mapk10, Mast1, Mcm5, Megf10, Mepe,
Mga, Mgst1, Mitf, Mms19, Mpz, Mro, Mrps33, Msgn1, Mt3, Mtmr6, Mtus2, Mycn, Myl7, Myom3, Naa50, Nadk, Nat1, Nat2, Nat3, Ncam1, Ncam2, Nckap1l, Ncoa7, Ndnf, Nefl,
Nemp2, Nfatc2ip, Nfia, Ngb, Ngfr, Nim1k, Nipal3, Nkain2, Nkain4, Nkx2-1, Nlgn3, Nmd3, Nos1ap, Noto, Nrk, Nrsn1, Nrxn1, Nrxn3, Nsrp1, Ntrk2, Nup35, Nyap1, Oaz3, Olfm1, Olfm3,
Or10j3, Or10j3b, Or10x1, Or10x4, Or1j4, Or1m1, Or2b6, Or2j3, Or4a47, Or5af1, Or5af2, Or5as1, Or5bw2, Or5d14, Or5d18, Or5d35, Or5d36, Or5d47, Or5m11, Or5m11b, Or5m9, Or5m9b, Or5p57, Or5p80, Or7e173,
Or7e174, Or7e175, Or7e176, Or7e177, Or8d2, Or8d2b, Or8i2, Or9e1, Osbpl7, Pabpc5, Palmd, Paqr6, Paxbp1, Pbx2, Pcbp2, Pcdh10, Pcdhga4, Pcp2, Pdha1, Pdzd4, Pfkfb1, Pfkfb2, Phactr4, Phip, Phtf1,
Picalm, Pik3ap1, Pik3cb, Pin4, Pip5k1a, Pirt, Pitx1, Pkia, Pkib, Plcl2, Plekhb1, Plekhg1, Plp1, Plppr5, Plxnb3, Pmch, Polr1b, Pou4f3, Ppfia2, Ppp1ca, Ppp1r12b, Ppp1r1b, Ppp2r2b, Ppp2r2c, Prcd,
Prima1, Prkch, Prpf40b, Prph, Prss56, Prtg, Psrc1, Ptcd3, Ptdss1, Ptk2, Ptpn12, Ptprn, Rab27a, Rab3b, Rabgap1l, Radx, Rasa2, Rasa3, Rasgef1c, Rasgrf1, Rbm41, Rcn1, Reck, Ret, Rnf112,
Rnls, Rp1l1, Rrh, Rttn, Rundc3a, Rxylt1, S100b, Sall4, Sash1, Scg3, Scmh1, Scn11a, Scn5a, Scn7a, Scn9a, Sco1, Sdad1, Sema3b, Sema5a, Septin6, Serpina12, Serpinb9, Serpinb9b, Serpinb9c, Serpinb9d,
Serpinb9e, Serpinb9f, Serpinb9g, Serpinb9h, Sfrp5, Sgms2, Sh3kbp1, Shc3, Shc4, Shh, Sim1, Slc10a4, Slc10a4-ps, Slc13a1, Slc22a1, Slc24a1, Slc24a4, Slc2a2, Slc2a5, Slc35b1, Slc35f1, Slc46a3, Slc7a13, Slc7a14, Slc9a4,
Slfn1, Slfn2, Slfn3, Slfn4, Slitrk1, Slitrk2, Slitrk5, Slu7, Smim7, Snap25, Snca, Snn, Sorbs1, Sorcs1, Sorcs3, Sort1, Sox2, Sox6, Sox8, Spag11b, Spata13, Speg, Spink2, Spmip5, Ssu2,
St6galnac2, St8sia3, Stag3, Stard3, Stard8, Stk25, Stk32a, Stk35, Stmn4, Stpg1, Sult4a1, Sv2b, Sv2c, Syn1, Syn2, Syn3, Syne3, Syngr3, Syt1, Syt17, Syt5, Syt6, Tac1, Taf9, Tafa5,
Tagln3, Tas2r130, Tbc1d31, Tceal3, Tceal5, Tceal6, Tcf4, Tenm4, Tgs1, Thra, Thyn1, Tmed5, Tmem130, Tmem132b, Tmem179, Tmem86a, Tmod2, Tmtc4, Tnc, Tpcn1, Tra2a, Triqk, Trpm8, Tspan33, Tstd2,
Ttyh1, Tubb2b, Tubb4a, Ube2d3, Uchl1, Unc13c, Unc80, Uncx, Usp11, Usp54, Vip, Vma22, Vsig8, Wdpcp, Wfikkn2, Wipf2, Wnt6, Xpa, Yme1l1, Yod1, Zc3h13, Zc4h2, Zdhhc22, Zfhx3, Zfp457,
Zfp536, Zfp595, Zfp638, Zfp64, Zfp652, Zfp738, Zfp74, Zfp78, Zfp853, Zfp953, Zic4, Zmpste24, Zmym3, Zmynd8, Zranb1

Transcription factor: Dlx1 (distal-less homeobox 1)
